phosphorylation of RNA polymerase II C-terminal domain (GO:0070816)
Caenorhabditis elegans, WormEnrichr library GO Biological Process AutoRIF

Set type: genes linked to the term through PubMed papers that mention both

Genes (12):
- cdk-9 (putative cyclin-dependent kinase 9)
- dlk-1 (Mitogen-activated protein kinase kinase kinase dlk-1)
- hsf-1 (Heat shock transcription factor hsf-1)
- pie-1 (Pharynx and intestine in excess protein 1)
- rgr-1 (Mediator of RNA polymerase II transcription subunit 14)
- ser-2 (G-protein coupled receptors family 1 profile domain-containing protein;Tyramine receptor Ser-2)
- ser-5 (G-protein coupled receptors family 1 profile domain-containing protein)
- spt-4 (Transcription elongation factor SPT4)
- spt-5 (Transcription elongation factor SPT5)
- ssup-72 (RNA polymerase II subunit A C-terminal domain phosphatase ssup-72)
- sydn-1 (Synaptic defective enhancer 1)
- unc-44 (AO66 ankyrin;Ankyrin-2;Trans-sialidase;UNC-44;ZU5 domain-containing protein)
